Disease: hypomyelinating leukodystrophy 4
Species: Drosophila melanogaster
Database: Alliance of Genome Resources disease annotations
Description: A hypomyelinating leukodystrophy characterized by autosomal recessive inheritance of hypotonia, nystagmus, psychomotor developmental delay, and severe hypomyelinating leukoencephalopathy that has material basis in homozygous mutation in the HSPD1 gene on chromosome 2q33.
Identifier: DOID:0060789
Synonyms: HLD4; MITCHAP60 disease; mitochondrial HSP60 chaperonopathy; Pelizaeus-Merzbacher-like disease due to HSPD1 mutation
Parent terms: is a autosomal recessive disease; is a hypomyelinating leukodystrophy; is a mitochondrial metabolism disease
Evidence codes: IEA electronic annotation

Associated genes (4):
- Hsp60A (Heat shock protein 60A): implicated via orthology, IEA based on HSPD1 (Hsa)
- Hsp60B (Heat shock protein 60B): implicated via orthology, IEA based on HSPD1 (Hsa)
- Hsp60C (Heat shock protein 60C): implicated via orthology, IEA based on HSPD1 (Hsa)
- Hsp60D (Heat shock protein 60D): implicated via orthology, IEA based on HSPD1 (Hsa)
